Set: integrin alpha1-beta1 complex
Species: Homo sapiens
Database: Harmonizome dataset COMPARTMENTS Text-mining Protein Localization Evidence Scores
Description: An integrin complex that comprises one alpha1 subunit and one beta1 subunit. (Gene Ontology, GO_0034665)
Set type: cellular component
Association: protein-cellular component associations from automated text-mining of biomedical literature
Measurement: association by text-mining

Genes (38):
ITGA1 ITGA2 SEMA7A COL4A1 CFC1 RIPOR2 FN1 PLXNC1 SPRR3 PDGFB GOLPH3 TGFB1 PTPN2 ITGB1 LTBR FBN1 CDKN1B CNN1 TNF IGF1R CD4 SEBOX RBSN IL7R DCN
ADRA1D LYVE1 ITGAV ITGB7 ITGB8 ITGB6 CD44 CD58 NID1 TGM2 PDGFRB IRS2 NGF
